Organism: Drosophila melanogaster
Source: Gene Ontology annotations
Aspect: cellular component
Evidence codes: IBA biological aspect of ancestor; IDA direct assay; IEA electronic annotation; IPI physical interaction

Genes annotated directly (11):
- Cdc45 (Cell division cycle 45): part of, IDA PMID:16798881; IDA PMID:20122406; IPI PMID:31484077
- dpa (disc proliferation abnormal): part of, IDA PMID:16798881; IDA PMID:20122406; IPI PMID:31484077
- Mcm2 (Minichromosome maintenance 2): part of, IDA PMID:16798881; IDA PMID:20122406; IPI PMID:31484077
- Mcm3 (Minichromosome maintenance 3): part of, IDA PMID:16798881; IDA PMID:20122406; IPI PMID:31484077
- Mcm5 (Minichromosome maintenance 5): part of, IDA PMID:16798881; IDA PMID:20122406; IPI PMID:31484077; IEA
- Mcm6 (Minichromosome maintenance 6): part of, IDA PMID:16798881; IDA PMID:20122406; IPI PMID:31484077
- Mcm7 (Minichromosome maintenance 7): part of, IDA PMID:16798881; IDA PMID:20122406; IPI PMID:31484077
- Psf1 (Partner of Sld Five 1): part of, IDA PMID:16798881; IDA PMID:20122406; IPI PMID:31484077; IBA
- Psf2 (Partner of Sld Five 2): part of, IDA PMID:16798881; IDA PMID:20122406; IPI PMID:31484077; IEA
- Psf3 (Partner of Sld Five 3): part of, IDA PMID:16798881; IDA PMID:20122406; IPI PMID:31484077
- Sld5 (Sld5): part of, IDA PMID:16798881; IDA PMID:20122406; IPI PMID:31484077

GO term: CMG complex
A protein complex that contains the GINS complex, Cdc45p, and the heterohexameric MCM complex, and that is involved in unwinding DNA during replication.
Identifier: GO:0071162
Synonyms: unwindosome
Parent terms: is a DNA replication preinitiation complex; part of nuclear chromosome
